Relations of Homo sapiens RPS10P13 in curated interaction databases, through Pathway Commons

RPS10P13 interacts with EWSR1 (BioGRID) [PMID 24999758].